Organism: Mus musculus
Source: singleCellBase
Tissue: Brain

Markers, PMID 31447324 (4):
Kcnj8, Mustn1, Mhy11, Abcc9

Markers, PMID 32999463 (1):
Vtn

Cell type: Mural cells, Brain
Papers: Glucose-Dependent Insulinotropic Polypeptide Receptor-Expressing Cells in the Hypothalamus Regulate Food Intake | Negative feedback control of neuronal activity by microglia
